# proteasome-activating activity (GO:0036402)

Organism: Homo sapiens
Source: miEAA, GO Annotations indirect mature

microRNAs (51):
- hsa-miR-1200
- hsa-miR-1229-3p
- hsa-miR-1250-3p
- hsa-miR-133a-3p
- hsa-miR-141-5p
- hsa-miR-150-5p
- hsa-miR-15a-5p
- hsa-miR-16-5p
- hsa-miR-1827
- hsa-miR-193b-3p
- hsa-miR-194-3p
- hsa-miR-196a-5p
- hsa-miR-2116-3p
- hsa-miR-222-3p
- hsa-miR-23a-3p
- hsa-miR-26b-5p
- hsa-miR-3074-5p
- hsa-miR-3161
- hsa-miR-324-5p
- hsa-miR-331-3p
- hsa-miR-342-5p
- hsa-miR-378a-5p
- hsa-miR-3929
- hsa-miR-4281
- hsa-miR-4478
- hsa-miR-4649-3p
- hsa-miR-4713-5p
- hsa-miR-4722-5p
- hsa-miR-4768-3p
- hsa-miR-484
- hsa-miR-485-5p
- hsa-miR-532-3p
- hsa-miR-539-5p
- hsa-miR-5690
- hsa-miR-5693
- hsa-miR-580-3p
- hsa-miR-599
- hsa-miR-665
- hsa-miR-670-3p
- hsa-miR-6746-5p
- hsa-miR-6771-5p
- hsa-miR-6808-5p
- hsa-miR-6811-3p
- hsa-miR-6884-5p
- hsa-miR-6893-5p
- hsa-miR-7152-5p
- hsa-miR-7160-5p
- hsa-miR-7977
- hsa-miR-877-3p
- hsa-miR-92a-3p
- hsa-miR-940
